branched-chain amino acid transport
Gallus gallus, Gene Ontology annotations

The directed movement of branched-chain amino acids into, out of or within a cell, or between cells, by means of some agent such as a transporter or pore. Branched-chain amino acids are amino acids with a branched carbon skeleton without rings.

Identifier: GO:0015803
Synonyms: branched-chain aliphatic amino acid transport; branched-chain amino-acid anion transport
Parent terms: is a carboxylic acid transport; is a nitrogen compound transport
Child terms with annotated genes: isoleucine transport (2); L-leucine transport (7); valine transport (1)
Aspect: biological process
Evidence codes: IEA electronic annotation

Genes annotated directly (1):
- SLC6A14 (solute carrier family 6 member 14): involved in, IEA

Further genes annotated to more specific terms (7):
- SLC7A6 (solute carrier family 7 member 6)
- SLC7A5 (solute carrier family 7 member 5)
- SLC7A4 (solute carrier family 7 member 4)
- LLGL2 (LLGL2, scribble cell polarity complex component)
- SLC6A15 (solute carrier family 6 member 15)
- SLC6A17 (solute carrier family 6 member 17)
- SLC43A2 (solute carrier family 43 member 2)
